# generation of neurons (GO:0048699)

Organism: Mus musculus
Source: miEAA, GO Annotations indirect mature

microRNAs (78):
mmu-miR-1187 mmu-miR-1192 mmu-miR-1195 mmu-miR-1199-5p mmu-miR-124-5p mmu-miR-126a-3p mmu-miR-126a-5p mmu-miR-130a-3p mmu-miR-130b-3p mmu-miR-136-5p mmu-miR-149-5p mmu-miR-150-5p mmu-miR-17-5p mmu-miR-181a-5p mmu-miR-183-5p mmu-miR-186-5p mmu-miR-1928 mmu-miR-1948-3p mmu-miR-19a-3p mmu-miR-19b-3p mmu-miR-205-5p mmu-miR-221-3p mmu-miR-222-3p mmu-miR-223-3p mmu-miR-24-3p
mmu-miR-26a-5p mmu-miR-297a-5p mmu-miR-297b-5p mmu-miR-297c-5p mmu-miR-301a-3p mmu-miR-301b-3p mmu-miR-3061-5p mmu-miR-3082-5p mmu-miR-3089-5p mmu-miR-3098-5p mmu-miR-30a-5p mmu-miR-30b-5p mmu-miR-30c-5p mmu-miR-30d-5p mmu-miR-30e-5p mmu-miR-3100-5p mmu-miR-324-3p mmu-miR-329-3p mmu-miR-340-5p mmu-miR-344d-3p mmu-miR-344e-3p mmu-miR-34b-5p mmu-miR-362-3p mmu-miR-362-5p mmu-miR-384-5p
mmu-miR-3968 mmu-miR-410-3p mmu-miR-450b-3p mmu-miR-452-3p mmu-miR-466a-5p mmu-miR-466d-5p mmu-miR-466e-5p mmu-miR-466i-3p mmu-miR-466i-5p mmu-miR-466k mmu-miR-466l-5p mmu-miR-466p-5p mmu-miR-495-3p mmu-miR-5101 mmu-miR-5107-5p mmu-miR-540-3p mmu-miR-543-3p mmu-miR-546 mmu-miR-590-3p mmu-miR-654-3p mmu-miR-665-3p mmu-miR-690 mmu-miR-694 mmu-miR-712-5p mmu-miR-713
mmu-miR-721 mmu-miR-759 mmu-miR-9-5p
